Transcription factor: ZBTB20 (zinc finger and BTB domain containing 20)
Species: Homo sapiens
Database: ChEA3 tissue library, circulatory
Content: genes co-expressed with the factor in samples of this tissue

Co-expressed genes (300):
ZDHHC15, ASPA, ZNF891, TRMT9B, CATSPER2, HLA-DQA1, KCNV1, POU5F2, ASB3, CTD-2311M21.2, ZNF546, PDE6A, INO80D, CA5B, TMEM236, ZNF37BP, LCLAT1, RP11-307A17.2, AGO3, ZNF529, ZNF493, CCDC30, BMS1P1, FAM241A, MDM4,
EFCAB6, SPATA6L, GLB1L3, MGAT4C, RP11-226E21.4, ALG10B, RPAP2, ZNF37A, EYS, KLF8, RGMA, ZNF506, FGF13, LHFPL5, NOPCHAP1, FAM221A, MMS22L, PCDHA4, MCF2L2, PIAS2, MTRFR, ATXN3, SPATA6, CDKL5, SYT15,
CCDC171, ZNF383, CLN5, SLC35A3, C4BPB, DDHD1, PTBP2, ZNF431, KIR3DX1, ATP10B, CSMD3, MUC20, TRAPPC3L, NXNL2, ZNF708, DMAC2L, RP11-33B1.1, PHC3, UBN2, SFT2D2, SLC27A5, RP11-455G16.1, EIF4E3, ADCY2, FTO,
ARID1B, SSBP2, TAS2R30, SERPINA10, KANSL1L, PTEN, SOX6, MIPOL1, GPR155, CCDC125, L2HGDH, CYB5R5, PGBD2, NUDT16L2P, ZNF224, STARD9, ZNF445, SAG, INTU, RP11-504P24.3, ZNF660, NHLRC2, ABCC9, BLOC1S6, STK3,
AL023806.1, RP11-749H20.3, TMC2, ZNF91, ZC3H11D, CTD-2554C21.2, ZNF154, ACSBG1, ZNF562, B3GAT1, KPNA5, TMEM45A, SMAD2, ZNF780B, N4BP2L2, ZNF680, GALR1, ANKRD20A19P, NEDD4, CD38, CCDC122, XRCC2, ZNF382, HTN1, CTCFL,
ZNF480, ZNF566, ZNF280D, DIP2C-AS1, MRPL42, KIAA0825, ARIH1, MKLN1, GABPB2, GADL1, OPHN1, NFIA, ZNF793, CYP46A1, PLEKHA5, XKR4, SUZ12P1, ZNF780A, ZNF347, PPM1A, HELB, ZBTB37, EPPIN, TPH2, EFHC1,
SLC14A2, ATP9B, CFAP69, MAGI2, KIAA1328, OMG, USF3, IGFL4, TNRC6B, JAM2, STK33, ACSM2A, FRK, WDPCP, LYRM7, KRABD5, ZEB2, C4orf36, SOX5, WFDC1, CD302, GARNL3, AP002962.1, TMEM212, TCEANC2,
GATM, KLRD1, ZNF264, ZNF471, ABO, APOL6, LRRTM2, SCAND2P, ZNF611, ANKLE1, SCAI, ZBTB25, SLC35E3, ZNF788P, CYSLTR1, PLXDC1, ZNF670-ZNF695, CD180, AP3B2, CREB5, FAM47E, RP11-386I23.1, DLEU1, TIGD1, ATP1B2,
SFXN2, SLC25A16, ADH4, CARF, DPH6, ODF2L, MBD5, PUS7L, OLA1P3, TIMM23B, TEX9, RORA, SCART1, TEX35, HACE1, HTN3, RP11-9J18.1, ORC4, CNTNAP2, POU2F1, VASH2, TOGARAM2, ASB4, SHPRH, CARINH,
GPLD1, CHRM5, ZNF273, ZSCAN30, PFN1P2, RP11-153M7.3, UNC80, RP11-358D17.1, TAC4, WTIP, COL28A1, TPRXL, PARP15, CCDC169, FSIP2, TSHZ2, SLC71A3P, WNT2B, CAPS2, FBXO24, SHISA9, DELEC1, AKR1B15, TBC1D8B, FAM228B,
ZBTB44, PATL2, GRIA1, C15orf40, CHRNA7, UTS2B, ACSS3, REV3L, STEAP4, RP11-453N18.1, ARL17B, PRDM7, FAM227A, AP4S1, EBF1, CCDC144A, ACSM2B, ZNF440, RPS6KA5, DGKH, RPS4XP5, CYB5R4, WHAMMP3, C2orf81, LCN15,
C5AR2, GOLGA2P5, ZNF774, METTL21A, ZNF736, RBM12B, LINC02898, DPY19L2P2, ERVW-1, SRD5A1, ZNF667, POLR1HASP, ALG13, FBXL20, PEG3, DYNAP, TBL1XR1, IYD, ZNF621, SZT2, ZNF568, DNM3, TTC39B, EFCAB3, NPFFR1
